Transcription factor: E2f3 (E2F transcription factor 3) (part 1 of 3)
Species: Mus musculus
Database: UniBind robust binding sites
Method: ChIP-seq peaks with a well-placed motif match, within 1000 bases of a transcription start site; from most of the collection's experiments

Genes with a site, most supported first (7231):
Mcm3, Satb2, Nop58, Bard1, Cnot9, Usp37, Hjurp, Pask, Ppp1r7, Dtymk, Mcm6, Ints7, Dtl, Tube1, Fam229b, Mcm9, Cdk1, Timm13, Cactin, Tsfm, Prim1, Gls2, Fignl1, Fbxo48, Eldr,
Mapk7, Snord49b, Snord49a, 2410006H16Rik, Atad5, Rad51c, Tex14, Srsf1, Gm11508, Cdc6, Tmub2, Hexim2, Mfsd11, Srsf2, P4hb, Ttll5, Erg28, Ubr7, Gon7, Gm28051, Gm20604, Larp4b, H4c11, H2bc11, H2ac11,
ENSMUSG00000105433, H3c8, H2bc7, H2ac7, ENSMUSG00000105924, E2f3, Hnrnpk, Rmi1, Zfp367, Gm47513, ENSMUSG00000042590, Dnajc9, Wdhd1, Socs4, Gm49150, Zfp219, Gm49086, Haus4, Kpna3, Dleu2, ENSMUSG00000102151, Kif13b, Esco2, Naa16, Ipo5,
Lmbrd2, Skp2, Klf10, Rad21, Mtbp, Mrpl13, Atad2, Myc, Zfat, Tonsl, Rpl3, ENSMUSG00000105167, Snu13, Cenpm, Ncaph2, Lmf2, Tfap4, Nubp1, Tra2b, Rnf168, Tfrc, Vps26c, Mrpl18, Tcp1, Jpt2,
Ift140, Cramp1, Mapk14, Srsf3, Gm16196, Pim1, Gm26885, U2af1, Cchcr1, Tcf19, Mdc1, Chaf1a, Ranbp3, Srsf7, Ttc39d, Msh2, Cdca5, Zfpl1, Naa40, Fen1, Tmem258, Hells, Smc3, Gm50402, Dclre1a,
Nhlrc2, Mcm10, Cntrl, Ssrp1, P2rx3, Rad51, Wdr76, Mfap1a, Ctdspl2, Mageb3, E2f1, Cep250, Ctnnbl1, Tti1, Rprd1b, Gabpb2, Gm16740, Ddx20, Clcc1, Snora24, ENSMUSG00000104960, Gar1, Rps20, Gm24016, Mms22l,
Casp8ap2, Ubap2, Haus6, Usp1, Scp2, Ipp, Prdx1, Kif2c, Rbbp4, Zbtb8os, Rpa2, Srsf10, Cdc42, Ddost, A430005L14Rik, Abcf2, Tyms, Ost4, Scfd2, Ppat, Paics, Dck, Mrps18c, Helq, Gm43511,
Btbd8, Pitpnb, ENSMUSG00000099219, Gm27680, Rfc5, ENSMUSG00000086075, Ppp1cc, Anapc5, Baz1b, Ap1s1, Zfand2a, Brca2, ENSMUSG00000097321, Rfc3, Calu, Casp2, Ezh2, Gm43890, Mthfd2, Alms1, Mcm2, Itpr1, Rad51ap1, Ferry3, Gpr19,
2810454H06Rik, Irf2bp1, Hnrnpul1, Zfp383, Ccne1, 1700028J19Rik, 2410002F23Rik, Gm28496, Scaf1, E2f8, Gm2788, Alg8, Fchsd2, Ccp110, Dctn5, Palb2, Pagr1a, Pagr1b, Mki67, Pidd1, Tssc4, Fadd, Tubgcp3, 4931415C17Rik, Erlin2,
Eri1, Cenpu, Casp3, Primpol, Myo9b, Haus8, Ankle1, Mcm5, Brme1, Cc2d1a, Trir, Nutf2, ENSMUSG00000110586, Rfwd3, Cdt1, Gm11168, Dnmt1, Chek1, Rnf26, Gm26737, Gm49380, Hinfp, H2ax, ENSMUSG00000105072, Gm48853,
Npat, Atm, Pias1, Tipin, Pclaf, U2surp, Gm28424, Topbp1, Smarcc1, Cmc1, Gm17399, Mid1ip1, Med14, Gm14634, Fam90a1b, Apoo, Taf1, Ercc6l, Ribc1, Smc1a, Eloc, D030040B21Rik, Prim2, 1700001G17Rik, Rab23,
Zfp451, Cnnm4, Sema4c, Mrpl30, Mitd1, Rev1, Rpl31, Tex30, Asnsd1, Gm28551, Asdurf, Mars2, Casp8, Als2, Sumo1, Ctdsp1, Ttll4, Cnppd1, Retreg2, Nucleolin, ENSMUSG00000073627, Ptma, Sh3bp4, Agap1, Lrrfip1,
Ilkap, Hdlbp, Septin2, Sept2, Phlpp1, Gm20753, Vps4b, Tsn, Ccnt2, 2900009J06Rik, Rbbp5, 6030442K20Rik, Ube2t, Ipo9, Tpr, Odr4, Ivns1abp, ENSMUSG00000100954, 1700025G04Rik, Tsen15, Smg7, Dhx9, Cenpl, Dars2, Suco,
Tmco1, Nuf2, Igsf8, Pigm, Opn3, Chml, Exo1, Akt3, Adss2, Cox20, ENSMUSG00000086350, Ahctf1, ENSMUSG00000073486, H3f3a, H3f3aos, Nvl, Cnih4, Lbr, ENSMUSG00000099208, Mthfd1l, Zbtb2, Fbxo5, Ginm1, Ppil4, Utrn,
Abracl, Bclaf1, ENSMUSG00000069713, Rev3l, Traf3ip2os1, Cdk19, Hsf2, 4930467K11Rik, Ccdc138, Septin10, Sowahc, Psap, Eif4ebp2, Dna2, Ctnna3, Cisd1, Ipmk, Zwint, Gstt2, Pcnt, Icosl, Bsg, Gm25794, Polrmt, Ptbp1,
E130317F20Rik, Polr2e, Cirbp, Mbd3, Tcf3, Csnk1g2, Sf3a2, Plekhj1, Lmnb2, Pias4, Fzr1, Mir1191b, Ncln, Nfyb, Ric8b, Prdm4, 1810014B01Rik, Tmpo, Cep83, Cep83os, Poc1b, Cep290, Tmtc3, E2f7, Yeats4,
Gm48772, Cpm, Nup107, Lemd3, Mirlet7i, ENSMUSG00000112237, ENSMUSG00000040195, ENSMUSG00000087163, Timeless, Pan2, Pa2g4, Bloc1s1, Limk2, Ewsr1, Rhbdd3, Pold2, Ppia, H2az2, Snora9, Snhg15, Hus1, Etaa1, ENSMUSG00000086468, Sertad2, Ugp2,
Wdpcp, Mdh1, Cct4, ENSMUSG00000085665, Fancl, Npm1, Spdl1, Nudcd2, Hmmr, Pwwp2a, Zfp62, Cnot6, Canx, Hnrnpab, Trappc2b, Rad50, Hint1, Glra1, Rnf187, Cops3, Med9, Med9os, Gid4, Atpaf2, Alkbh5,
Shmt1, Specc1, Ubb, ENSMUSG00000087120, Pfas, Ctc1, Aurkb, Tmem107, Cntrob, Trappc1, Rnf227, Wrap53, Mpdu1, Mir1934, Polr2a, Ctdnep1, Elp5, ENSMUSG00000105100, Bacc1, Arrb2, Rpain, Nup88, Ncbp3, Haspin, Cluh,
Tsr1, Sgsm2, Rpa1, Smyd4, Ywhae, Glod4, Mrm3, Spag5, Suz12, AA465934, Usp32, Brip1, Brip1os, Dhx40, Ska2, Prr11, Supt4a, Kat7, Gm11520, Spop, Cbx1, Sp2, Kpnb1, Snora21, Rpl23,
Top2a, Rab5c, Retreg3, Tubg1, Aarsd1, Nbr1, Brca1, Atxn7l3, Gpatch8, Smarcd2, Jpt1, Nup85, Recql5, Sap30bp, Afmid, Tk1, Birc5, Socs3, Endov, A930037H05Rik, Chmp6, Baiap2, Gm11767, Mrpl12, Slc25a10,
ENSMUSG00000086929, Alyref, Anapc11, Aspscr1, Ccdc57, Wdr45b, Rab10, Pum2, Sdc1, ENSMUSG00000096940, Ttc32, Smc6, Gen1, Mycn, E2f6, Pdia6, Ywhaq, Gm4419, Klf11, Rrm2, Dnajb9, Mir5627, Heatr5a, Brms1l, Fancm,
Gm47870, Lrr1, 9330151L19Rik, Gm49383, Pole2, Gm47545, Wdr89, Syne2, Mthfd1, Gm47525, Hspa2, 4930426I24Rik, Fntb, Fut8, ENSMUSG00000112150, Gphn, Gm48226, Atp6v1d, Eif2s1, Rad51b, Med6, Zfyve1, Ylpm1, Cipc, Gstz1,
Pomt2, Gtf2a1, Ptpn21, Efcab11, Tdp1, Rps6ka5, Ppp4r3a, D130020L05Rik, Ppp2r5c, Gm19605, Hsp90aa1, Tecpr2, Cinp, Gm48405, Zfyve21, Xrcc3, Inf2, Siva1, Cdca4, Esyt2, Ncapg2, D430020J02Rik, Cdca7l, Pitrm1, Idi1,
Gm48574, Trim27, H4c12, H2bc22, H2ac22, ENSMUSG00000106281, H2bc12, H2ac12, ENSMUSG00000104608, H4c6, H4c4, H3c3, H2ac5-ps, ENSMUSG00000106595, H3c2, ENSMUSG00000106203, H4c1, Gmnn, Snrnp48, Tmem170b, Dek, ENSMUSG00000114681, ENSMUSG00000097375, Thoc3, Mxd3,
B230219D22Rik, Pcbd2, Macroh2a1, Gm3325, Zfp808, Fancc, Ptch1, ENSMUSG00000110393, Fastkd3, Mtrr, Tent4a, Clptm1l, Trip13, Brd9, Cast, Slf1, 2210408I21Rik, Msh3, Dhfr, Tent2, Lhfpl2, Hexb, Tnpo1, Kdg4, Ppwd1,
Cenpk, Setd9-ps, Gm15287, Plpp1, Snx18, Arl15, Hmgcs1, Pde12, ENSMUSG00000096052, Mir7672, Appl1, Sfmbt1, Pbrm1, Gnl3, Txndc16, Gpr137c, Mapk1ip1l, ENSMUSG00000114977, Parp2, Rpph1, Cdh24, Gm17606, Tm9sf1, Gm49747, Cpap,
Rcbtb1, Nup58, ENSMUSG00000097997, ENSMUSG00000098626, Rnaseh2b, Fdft1, Pbk, Dpysl2, Gm5464, Akap11, Kbtbd6, Diaph3, Bora, Mzt1, Pibf1, Dis3, Klf5, Obi1, Gpr180, Farp1, Nup155, Nadk2, Zfp706, Gm26766, Azin1,
Gm49077, Atp6v1c1, Lrp12, Dscc1, Ndrg1, ENSMUSG00000091412, Ago2, Arc, Scrib, Lrrc14, Recql4, Myh9, Txn2, Eif3d, Triobp, Gtpbp1, Xpnpep3, St13, Rangap1, Xrcc6, Desi1, Serhl, Nup50, Fbln1, Creld2,
Alg12, Pim3, Tubgcp6, Alg10, Mir7648, Gxylt1, Pfkm, Senp1, ENSMUSG00000097150, Ccnt1, ENSMUSG00000091050, Tuba1b, ENSMUSG00000116223, Fmnl3, Racgap1, Dazap2, ENSMUSG00000097093, Eif4b, Espl1, Gm49479, Myg1, Sp1, Tarbp2, Cbx5, Nmral1,
Pmm2, Tmem186, Carhsp1, Rmi2, Litaf, Gspt1, Mir1945, Spidr, Smpd4, Ranbp1, Trmt2a, Dgcr8, Gnb1l, Rtl10, Hira, Mrpl40, Camk2n2, Dnajb11, Tbccd1, Rfc4, ENSMUSG00000116733, Hes1, Atp13a3, Ppp1r2, Ccdc14,
Polq, Usf3, Spice1, Gbe1, Ltn1, Tiam1, Scaf4, Donson, Gm10785, Itsn1, Cryzl1, Atp5po, ENSMUSG00000087190, Morc3, Chaf1b, Scaf8, Gm21926, Tfb1m, 1700102H20Rik, Dynlt1a, Dynlt1f, Zfp948, Zfp760, Pkmyt1, Paqr4,
ENSMUSG00000117488, Kctd5, Ccnf, Rnps1, D330041H03Rik, Pgp, Spsb3, Nubp2, Chtf18, Rpusd1, Wdr90, Dusp1, Itpr3, Smim29, ENSMUSG00000116884, Fkbp5, Brpf3, Gm49864, Ppil1, Gm50068, Mtch1, Rnf8, ENSMUSG00000098374, ENSMUSG00000117376, Ccdc167,
ENSMUSG00000117434, Wdr4, Gm50103, Tap1, Psmb9, Dxo, Whr1, Zbtb12, Vars1, Msh5, Csnk2b, Gpank1, Bag6, Ddx39b, Gm22589, Nrm, Cenpq, Mmut, Cd2ap, Slc25a27, Cyp39a1, Supt3, Slc35b2, Slc29a1, Mrpl14,
Tmem63b, Polh, Xpo5, Cnpy3, Nfya, Oard1, Mpnd, Sh3gl1, Uhrf1, Safb2, Safb, Zbtb14, Smchd1, Ndc80, Mettl4-ps1, Dpy30, Eif2ak2, Prkce, Pigf, Cript, Msh6, Mettl4, 2700099C18Rik, Kif5b, ENSMUSG00000117519,
Esco1, Snrpd1, Rbbp8, Gm50069, Osbpl1a, Iws1, Brd8, Kif20a, Matr3, Dele1, 1700086O06Rik, Lars1, Dcp2, Fem1c, Tnfaip8, Dctn4, Tcof1, Txnl1, Impa2, Psmg2, Cep76, Seh1l, Gm26910, Cep192, 4930549G23Rik,
Mex3c, Ska1, Smad7, Gm20544, Ppp6r3, Rad9a, Gm30082, Rce1, Rbm4b, Slc29a2, Eif1ad, Banf1, Sart1, ENSMUSG00000117959, Map3k11, Pcnx3, Tigd3, Pola2, Sac3d1, Men1, Cox8a, Atl3, Slc3a2, Gm25855, Gm25894,
ENSMUSG00000108414, Hnrnpul2, Ttc9c, Incenp, ENSMUSG00000118100, Gm50324, Vps37c, Tmem109, Fam111a, Zfp91, Lpxn, Gm44505, Vps13a, ENSMUSG00000046388, Smc5, Fxn, Sgms1, Ifit2, Kif11, Tctn3, Entpd1, Mms19, Ubtd1, Dnmbp, Slf2,
Nolc1, Stn1, ENSMUSG00000092966, Itprip, Casp7, Prpf18, Sephs1, Yme1l1, Mastl, Zmynd19, Anapc2, Ssna1, Man1b1, Rabl6, Qsox2, Med22, Rpl7a, Gm23969, Gm25541, Gm13421, Setx, Pkn3, Nup188, Dolk, Exosc2,
Nup214, Ciz1, Stom, Lhx2, Rif1, Arl6ip6, Prpf40a, Nr4a2, Spc25, Ppig, Hat1, Cdca7, Atf2, Hnrnpa3, Gm24574, Nfe2l2, E030042O20Rik, Zdhhc5, ENSMUSG00000097187, Ube2l6, Commd9, Cstf3, Kif18a, Ccdc34, Arhgap11a,
Cdin1, Gm13977, Spred1, Knl1, Oip5os1, Nusap1, Oip5, Map1a, Myef2, Dut, Cep152, Ncaph, Stard7, ENSMUSG00000103957, Bub1, Stk35, Vps16, Pced1a, Ptpra, Ddrgk1, Itpa, Cenpb, Pank2, Pcna, ENSMUSG00000087377,
Cds2, Mcm8, Trmt6, Kif16bos, Snx5, Mgme1, Nxt1, Gins1, Bcl2l1, Asxl1, 2500004C02Rik, Cbfa2t2, Rbl1, Mybl2, Pcif1, Elmo2, Slc9a8, Prelid3b, Dido1, Tpd52l2, E2f5, Actl6a, Dnajc19, D3Ertd751e, Sclt1,
4930577N17Rik, Elf2, Maml3, Exosc8, Alg5, Ccnl1, Gm37305, Ift80, Smc4, Trim59, Fnip2, 4930589L23Rik, Mnd1, Rps3a1, Gm37933, Iqgap3, Pmf1, Mex3a, Ubqln4, Lamtor2, Fdps, Scamp3, Ube2q1, 4632404H12Rik, Tpm3,
Pogz, ENSMUSG00000085956, Anp32e, H4c14, Gm38227, Chd1l, Gm43075, Ttf2, Wdr77, Atp5pb, Gm42890, Rbm15, Amigo1, Gpsm2, Sass6, Trmt13, Alg14, Abcd3, Usp53, Larp7, Zgrf1, H2az1, ENSMUSG00000105676, Gtf2b, Srsf11,
Depdc1a, Ccne2, Virma, Rad54b, Pdp1, 1700123M08Rik, Tmem67, Nbn, Map3k7, Dnaja1, Mir207, Kif24, Nudt2, Ccdc107, Rmrp, Rnf38, Trmo, Smc2, Smc2os, Fsd1l, Tmem245, Lpar1, Inip, Cdk5rap2, Kdm4c,
ENSMUSG00000085482, Cdkn2a, Plaa, Itgb3bp, Mier1, Dnai4, Pars2, Orc1, Prpf38a, Cc2d1b, Gm12743, Txndc12, Btf3l4, Cdkn2c, Faf1, Stil, Rad54l, Nasp, Mutyh, Toe1, Eri3, Ctps1, Thrap3, Clspn, Psmb2,
Zmym1, Ak2, Yars1, S100pbp, Txlna, Srsf4, Phactr4, Med18, Dnajc8, Stx12, Gm13033, Tmem222, Nudc, Arid1a, Hmgn2, Stmn1, ENSMUSG00000092812, Aunip, Rsrp1, Srrm1, E2f2, Zfp46, Hnrnpr, ENSMUSG00000101493, Ubr4,
Fbxo42, Tardbp, Cenps, Pank4, 9430015G10Rik, Gatad1, Gtpbp10, Tmem243, Snhg26, Paxip1, Insig1, Gm26608, Cad, Zfp512, ENSMUSG00000106950, Prr14l, Ywhah, Uvssa, Slbp, ENSMUSG00000106834, Tmem129, Tacc3, Nsd2, Rnf4, Add1,
Mir7036b, Bod1l, Ncapg, 1600023N17Rik, Dhx15, 9230114K14Rik, Rbpj, Tbc1d1, Rfc1, Cep135, Cenpc1, Utp3, Nup54, Septin11, Gm43173, Gm17092, Enoph1, Hnrnpdl, 5430416N02Rik, ENSMUSG00000098711, ENSMUSG00000098793, Gm42690, Coq2, Wdfy3, ENSMUSG00000106492,
Zfp644, Gm28039, Cdc7, Mtf2, Pole, Pxmp2, Chek2, Hscb, Tfip11, Sart3, Iscu, Ung, Mmab, Mvk, Fam222a, Dynll1, ENSMUSG00000086368, Prkab1, Tbx3, Vps29, Rad9b, Kntc1, Rsrc2, Ccdc92, Zfp664,
Ran, Mrps17, Vkorc1l1, Rfc2, Tbl2, Pom121, Zcwpw1, Cops6, Mcm7, Ap4m1, Cnpy4, Taf6, Get4, Mad1l1, Snx8, Sdk1, Ap5z1, Actb, Kdelr2, Gm20635, Daglb, Usp42, Aimp2, ENSMUSG00000079109, Atp5mf,
Slc7a1, Hmgb1, Uspl1, Mm2pr, B3glct, Pds5b, Rpa3, Umad1, Gm45062, Ing3, Ndufa5, Asb15, Pot1a, Tmem209, Ssmem1, Cep41, Agbl3, Nup205, Zc3hav1, Luc7l2, Tra2a, Hnrnpa2b1, Cbx3, Lsm5, Nt5c3,
Vmn1r4, Mad2l1, Serbp1, Rpia, Krcc1, Mir8112, Usp39, Mat2a, Particl, Pole4, Nagk, Cct7, Pradc1, Pcbp1, 1600020E01Rik, Gmcl1, Gm44036, Isy1, Cnbp, ENSMUSG00000107798, Tmem43, Chchd4, Xpc, Lsm3, Brpf1,
Gm43935, Emc3, Fancd2, Ankrd26, Mrpl51, Ncapd2, Foxm1, Rhno1, Etv6, Recql, Golt1b, C2cd5, Kras, Gm15706, Ppfibp1, Sinhcaf, Tsen34, Mboat7, Ppp6r1, Gm44878, Hspbp1, Zfp628, Zfp524, Gm44973, Zfp787,
Gm45841, Gm36371, Rps5, Zbtb45, Lig1, Zswim9, Sae1, Zfp180, Zfp111, Smg9, Xrcc1, Rps19, Psmc4, Fbl, ENSMUSG00000109015, Plekhg2, Mrps12, Sars2, Hnrnpl, Gm44702, Actn4, ENSMUSG00000063623, Haus5, Gm21982, Usf2,
ENSMUSG00000097750, Pold1, Vrk3, Zfp473, Atf5, ENSMUSG00000074141, Nup62, Gys1, Ruvbl2, Tmem143, Syngr4, Gtf2h1, Hps5, Chaserr, AU020206, Polg, ENSMUSG00000108599, Ticrr, Idh2, Blm, Rps17, Tlnrd1, Ddias, Emsy, Pold3,
Lipt2, Ppme1, C2cd3, Anapc15, Xntrpc, Rnf121, Xndc1, Stim1, Rrm1, Ipo7, Wee1, Btbd10, Psma1, Plk1, ENSMUSG00000086942, Nsmce1, Nfatc2ip, Gm45141, Sgf29, 2510046G10Rik, Mapk3, Gm57854, Ino80e, Hirip3, Maz,
Cd2bp2, Dctpp1, Zfp689, B130055M24Rik, Fus, Zfp696, Mcmbp, Plekha1, ENSMUSG00000086108, 2310057M21Rik, Dock1, Zfp511, Tubgcp2, Pgghg, Phrf1, Deaf1, Insr, Trappc5, Gm45231, Map2k7, Gm49320, Gm7461, Shcbp1, Abhd13, Lig4,
Ing1, Tfdp1, Mcph1, Gm10060, 2610005L07Rik, Kat6a, Nsd3, Nrg1, Ubxn8, Tusc3, Frg1, Acsl1, Ing2, ENSMUSG00000074357, Neil3, Hpf1, Msmo1, Ndufa13, Yjefn3, Kxd1, Ell, Lsm4, Ano8, Tpm4, Rab8a,
Gm16091, Cherp, Slc35e1, ENSMUSG00000097000, Hmgxb4, Slc10a7, Rbmxl1, Lsm6, Mmaa, ENSMUSG00000097174, Otud4, Dnajb1, Asf1b, Gm10644, Samd1, Vps35, Orc6, ENSMUSG00000110524, Nup93, Cfap20, Gins3, Fhod1, Slc9a5, Ctcf, Enkd1,
4933405L10Rik, Zfp90, Terf2, Mir7075, Psmd7, Zfp821, Vac14, Cog4, Sf3b3, Exosc6, Cmc2, Cenpn, Slc7a5, ENSMUSG00000074052, Zc3h18, Fanca, Nup133, Gm45890, Gm26397, Tomm20, Gm10719, Mtmr2, Cep57, Fam76b, Mre11a,
Ankrd49, Cep295, Raver1, ENSMUSG00000086016, ENSMUSG00000111497, Cdkn2d, Spc24, Elof1, ENSMUSG00000111856, Dpy19l1, Gm47772, Septin7, Eepd1, Vps26b, Ncapd3, Srpra, Foxred1, Stt3a, Gm26787, Ccdc15, Hspa8, Usp2, Dpagt1, Hmbs, Zw10,
ENSMUSG00000105991, Fdxacb1, Cfap68, Peak1, Ppcdc, Cox5a, Kif23, Rpl4, Zwilch, Dis3l, Ice2, Gtf2a2, Ccnb2, Mindy2, Polr2m, Zfp280d, Gm27253, Mns1, Mto1, Gm17324, Syncrip, Tmed3, Dipk2a, Tfdp2, Rnf7,
Stag1, Msl2, Cep63, Anapc13, Wdr82, Poc1a, Dcaf1, Rbm6, Gpx1, Gm37401, Usp19, Nme6, ENSMUSG00000070282, Cdc25a, Cnot10, Stt3b, Gm2415, Wdr48, Gm2449, Rpsa, 1110059G10Rik, Kif15, Exosc7, Zdhhc3, Tmem158,
Suv39h1, Rbm3, Rbm3os, Dock11, Upf3b, Nkap, Xiap, Hprt1, Htatsf1, Fmr1, ENSMUSG00000098736, Pola1, Ftx, Pbdc1, Pgk1, Cstf2, Cenpi, Timm8a1, Zmat1, Prps1, Bclaf3, Fancb, Mospd2, Tcea1, ENSMUSG00000048538,
Rrs1, Mybl1, Gm15818, Cops5, Cspp1, Tram1, Xkr9, Rpl7, Stau2, Fam135a, Gm37580, Gm37591, ENSMUSG00000103521, Fam168b, Kansl3, Cox5b, Mgat4a, Tsga10, Gm26805, Il1rl1, Tgfbrap1, AI597479, Fhl2, Gm29156, Uxs1,
ENSMUSG00000101567, Gm37393, Gm3940, Gls, Nemp2, Ormdl1, Pms1, Gm28778, Hspd1, Hspe1, Btf3-ps17, Sgo2a, Wdr12, Raph1, Fzd5, Gm15669, Xrcc5, Aamp, Pnkd, Dnpep, Stk11ip, Gm5257, Sgpp2, Farsb, Erfe,
Asb1, Hdac4, Farp2, Ing5, Kdsr, Clasp1, Tmem177, Dbi, 3110009E18Rik, Insig2, Gm37174, Zranb3, R3hdm1, Gm38026, Dars1, Gm28856, Eif2d, Rassf5, Nuak2, Snrpe, Rabif, Elf3, Csrp1, Lad1, Ddx59,
9230116N13Rik, Nek7, Aspm, ENSMUSG00000095393, Gm37777, Cdc73, Pla2g4a, Ier5, Tor1aip1, Tor1aip2, Fam20b, Cop1, Vamp4, Slc19a2, Pou2f1, Gm26665, Tada1, Mgst3, Nos1ap, Atf6, ENSMUSG00000053925, Ppox, Dedd, Dcaf8, Tagln2,
Cfap45, Gm17965, 4930527J03Rik, Smyd3, Cenpf, Angel2, Atf3, Ppp2r5a, Gm21781, Ulbp1, Pcmt1, Nup43, Sash1, B230208H11Rik, Stx11, Gm48068, Gm33056, Map3k5, Pde7b, Ahi1, Myb, Rps12, Rnf146, Gm30698, Cenpw,
Gm47702, Hdac2, ENSMUSG00000046463, Marcks, Slc16a10, Amd1, Zbtb24, Cep57l1, Sesn1, Foxo3, Snx3, Bend3, Rtn4ip1, Asf1a, Gm24285, LOC100504180, Lims1, Ranbp2, ENSMUSG00000098653, Micu1, Hk1, Hk1os, Vps26a, Slc25a16, ENSMUSG00000088674,
Herc4, ENSMUSG00000045391, Sirt1, Reep3, Ado, Cabcoco1, Gm48025, Tfam, Specc1l, Snrpd3, Gucd1, Cabin1, Smarcb1, Dip2a, Pwp2, Gm37514, Plpp2, Cdc34, Rnf126, Misp, Med16, ENSMUSG00000095023, Arid3a, Gpx4, Fam174c,
Pwwp3a, Dazap1, Btbd2, Mob3a, Izumo4, Dot1l, Eef2, Apba3, Mrpl54, Gna11, Hcfc2, Nopchap1, Rtcb, Fbxo7, ENSMUSG00000097692, Hsp90b1, Ttc41, ENSMUSG00000092686, Gm16270, Gm16280, Nup37, Parpbp, Utp20, Fgd6, Vezt,
Gm49628, Socs2, 5730420D15Rik, Ube2n, Nudt4, Galnt4, Gm48768, Dusp6, Gm18409, Csrp2, Nap1l1, Phlda1, Gm28592, Tbc1d15, Cnot2, ENSMUSG00000112242, Cct2, Mdm2, Saxo6, Cand1, ENSMUSG00000112417, Mettl1, Eef1akmt3, Cdk4, Shmt2,
Ptges3, Mir6915, Nabp2, Smarcc2, Mir8105, Esyt1, Gm29585, Rpl41, Cdk2, Dnajc14, ENSMUSG00000087111, Eif4enif1, Patz1, Morc2a, Tug1, Mtfp1, Tbc1d10a, Mtmr3, Polm, Ogdh, Ccm2, Gm24000, Tns3, Ddc, C1d,
Rpl15-ps1, Ehbp1, B3gnt2, Xpo1, Gm12062, Vrk2, ENSMUSG00000068314, Pnpt1, Ppp4r3b, Snrnp25, Ublcp1, ENSMUSG00000092889, Lsm11, Mgat1, Mapk9, Rnf130, Mrnip, Maml1, Hnrnph1, Gm12661, Clk4, Msantd5l, Phykpl, Nhp2, N4bp3,
D930048N14Rik, Sec24a, Jade2, Gm11186, Rapgef6, Gm2a, Slc36a1, G3bp1, Gm12258, Zkscan17, 4933439C10Rik, Tmem11, Natd1, Akap10, Adora2b, Cenpv, Lrrc75a, Mmgt2, Myh13, Usp43, ENSMUSG00000055134, Snord118, Fxr2, Tnk1, 2810408A11Rik,
Neurl4, Ybx2, Phf23, Pelp1, Pfn1, Txndc17, 4933427D14Rik, Gm57849, Ankfy1, Tax1bp3, Emc6, Or3a1c, Mir22hg, Inpp5k, Crk, Cpd, Phf12, Dhrs13, Dhrs13os, Traf4, Nek8, Tlcd1, Supt6, Sdf2, Utp6,
Rffl, Slfn9, Slfn4, Taf15, Mrm1, Myo19, Pigw, Znhit3, Chct1, Ppm1d, Rnft1, Trim37, Gm11491, ENSMUSG00000095969, ENSMUSG00000096205, ENSMUSG00000098943, ENSMUSG00000105025, ENSMUSG00000099291, ENSMUSG00000104856, Mtmr4, Dynll2, Mrps23, Scpep1, Trim25, Mmd,
Tob1, Luc7l3, Acsf2, ENSMUSG00000089404, Phospho1, ENSMUSG00000085578, 4833417C18Rik, ENSMUSG00000078706, Snx11, Pnpo, Scrn2, Lasp1, Fbxo47, Gm11630, Fbxl20, ENSMUSG00000084457, Gm12359, Casc3, Krt28, Eif1, Stat3, Plekhh3, Coa3, Cntd1, Vat1,
Rdm1, ENSMUSG00000065767, Hrob, Ubtf, Eftud2, Dnaaf19, Kif18b, Dcakd, Hexim1, Kansl1, Dcaf7, Ddx5, Cep95, Kpna2, Prkca, Cep112, Axin2, BC006965, Mtnap1, Vcf1, Nherf1, Armc7, Sumo2, Slc25a19, Tmem94,
Caskin2, Unk, Wbp2, Ubald2, Tnrc6c, Pgs1, Cbx2, Eif4a3, Card14, Bahcc1, Mafg, Cenpx, Lrrc45, Fasn, Gm11773, Tbcd, Asxl2, 1110002L01Rik, Cenpo, Ptrhd1, Sf3b6, Wdcp, Rock2, Nol10, ENSMUSG00000114024,
Odc1, Rnaseh1, Polr1f, ENSMUSG00000113792, Agr2, Crppa, ENSMUSG00000091007, ENSMUSG00000113248, 4930428E07Rik, Scin, Pnpla8, Gm47096, Scfd1, Arhgap5, ENSMUSG00000096349, Mettl28, Srp54a, Nfkbia, Gm47682, Pnn, Mis18bp1, Sos2, Tmx1, Zbtb1, Zbtb25,
Rab15, Plek2, ENSMUSG00000112545, Erh, Slc39a9, Map3k9, Dcaf4, Numb, Gm47943, Fos, Gm32296, Irf2bpl, ENSMUSG00000106091, Tshr, Cep128, Zc3h14, Gm48585, Gm25801, Tc2n, Atxn3, Ppp4r4, ENSMUSG00000090478, Clmn, Papola, Vrk1,
Ccdc85c, Cyp46a1, Yy1, Gm34220, ENSMUSG00000113361, Dync1h1, Gm35558, Gm17111, ENSMUSG00000098618, Tedc1, ENSMUSG00000106599, Gm48079, Sp4, Calml3, Net1, Pfkp, Zmynd11, Heatr1, ENSMUSG00000096198, Psma2, Mrpl32, Stard3nl, Gm42683, Pgbd1, ENSMUSG00000085788,
Nkapl, ENSMUSG00000105014, H3c10, H2ac14-ps, ENSMUSG00000105238, H2bc14, H2bc15, H3c11, ENSMUSG00000082869, Gm48489, Vmn1r-ps126, H2ac10, ENSMUSG00000105109, Acot13, Tdp2, Nrsn1, Gm11349, Cdkal1, Wrnip1, D930007J09Rik, Ripk1, Serpinb6a, Pxdc1, Gm15908, Fars2,
Lyrm4, ENSMUSG00000114329, ENSMUSG00000100932, Gcnt2, Mak, Nedd9, Gm26877, Dtnbp1, Nup153, Kif13a, Gm8588, Card19, Bicd2, Cenpp, Nol8, Iars1, Cks2, Secisbp2, ENSMUSG00000113399, Syk, Ror2, Sptlc1, Msx2, Rnf44, Lman2,
Ddx41, ENSMUSG00000114633, Ddx46, Gm34558, Naa35, Golm1, ENSMUSG00000114643, ENSMUSG00000096212, ENSMUSG00000113626, Gm3604, ENSMUSG00000095876, Gm47585, Gm47602, ENSMUSG00000102282, Ercc6l2, Cdc14b, 1810034E14Rik, Slc71a2, Gm7911, Zfp712, ENSMUSG00000114516, Zfp748, 9430065F17Rik, Cfap90, Srd5a1,
Nsun2, Lpcat1, Slc12a7, Tppp, Gm15912, Cep72, Slc9a3, Gm47469, Nr2f1os, Arrdc3, ENSMUSG00000089827, Cox7c, Tmem167, Xrcc4, Ssbp2, Cmya5, Gm48138, Gm35215, Mast4, Srek1, Elovl7, Depdc1b, ENSMUSG00000090358, Rps3a3, Ccno,
ENSMUSG00000114962, Pelo, Gm10734, Nnt, ENSMUSG00000116207, Tmem267, 3110070M22Rik, Flnb, Rpp14, Il3ra, Nr1d2, Ube2e2, Kcnk5, ENSMUSG00000114937, Ppp3cb, 1810062O18Rik, Vcl, Zmiz1, Gm47920, Tasor, Uqcc5, Sema3g, Gm49309, Ankrd28, Gm49025,
Gm3543, Gm8165, ENSMUSG00000091990, Atg14, ENSMUSG00000115571, Gm49519, ENSMUSG00000115376, ENSMUSG00000089416, Armh4, Gm49342, Pnp, Mettl17, 1700123O20Rik, Acin1, Dhrs4, Rnf31, Tinf2, Gm49067, Dhrs1, Nop9, Cbln3, Khnyn, Pspc1, Gjb2, Ska3,
Mrpl57, Fgf9, Cdadc1, Spata13, ENSMUSG00000115531, Gata4, Gm4151, Zfp395, Kctd9, Cdca2, Gm19216, Chmp7, Hr, Rcbtb2, Rb1, Rubcnl, Tpt1, Gm4285, Gtf2f2, Tsc22d1, Dgkh, Wbp4, Elf1, Sugt1, Tdrd3,
Gm5854, Fbxl3, Spry2, ENSMUSG00000115639, Gm9395, Tmtc4, Ghr, Rimoc1, Gm2093, ENSMUSG00000087221, Gm49073, Ptger4, Rictor, Gm8139, Brix1, Rad1, Drosha, 6030458C11Rik, Gm49160, Zfp622, Dap, Marchf6, Cct5, Atpsckmt, ENSMUSG00000115140,
Vps13b, Pabpc1, Eny2, Nudcd1, Pkhd1l1, Ebag9, Gm49079, ENSMUSG00000115284, Gm48923, Zhx2, Derl1, Tbc1d31, Gm20712, Mtss1, Washc5, Nsmce2, Trib1, ENSMUSG00000098998, St3gal1, ENSMUSG00000093387, Chrac1, Ptk2, Gm49066, Pycr3, Eppk1,
Plec, Mroh1, Cpsf1, Ppp1r16a, Gpt, Cimip4, Gm49481, Sh3bp1, Gm49510, Adsl, Gm22067, L3mbtl2, Tob2, Gm49476, Aco2, Phf5a, Pmm1, Smdt1, Gm20324, Gm17206, ENSMUSG00000075511, Pacsin2, Efcab6, Siral2, Ribc2,
Smc1b, Plxnb2, Ano6, ENSMUSG00000097643, Scaf11, Slc38a2, Gm38144, Prkag1, Lmbr1l, Cers5, Lima1, Gm49494, Fam186a, Atf1, Slc11a2, Gm5475, Acvr1b, Krt8, Gm36026, ENSMUSG00000052414, Atf7, Atp5mc2, Mir688, Hnrnpa1, ENSMUSG00000005983,
Ift38, ENSMUSG00000103481, Gm49549, Hapstr1, ENSMUSG00000076258, Rsl1d1, 2610020C07Rik, Gm49432, A930007A09Rik, Prkdc, Mcm4, Ube2l3, Klhl22, Fam246a, Slc25a1, Cdc45, Ufd1, Ap2m1, Liph, Eif4a2, Mir28a, A230028O05Rik, ENSMUSG00000098103, Gm8253, Opa1,
4632428C04Rik, Wdr53, Fbxo45, Iqcg, Rpl35a, Zfp148, 1700007L15Rik, Stfa1, Gm49653, Naa50, Atp6v1a, Atg3, Slc35a5, Cd200l2, Abhd10, Gm6912, Cip2a, Dzip3, ENSMUSG00000022639, Alcam, Nfkbiz, Cmss1, Cldnd1, Hspa13, Nrip1,
Sod1, Mis18a, A930006K02Rik, Gm49626, Gm49625, Mrps6, Slc5a3, Gm49711, Rcan1, Runx1, Hlcs, Dyrk1a, Ets2, Hmgn1, Get1, Tmprss2, Arid1b, Prr18, Map3k4, 4732491K20Rik, Smok2a, Smok2b, Smok4a, Wdr27, Tbp,
Psmb1, Rgmb, Ppp2r1a, Gm49761, Zfp160, Gm50433, Zfp213, Hcfc1r1, Thoc6, Srrm2, Tbc1d24, Tedc2, E4f1, Traf7, Snord60, Rab26os, Noxo1, Gfer, Rps2, Snora64, Snora78, ENSMUSG00000090101, Meiob, Mapk8ip3, Ube2i,
Antkmt, ENSMUSG00000118105, Neurl1b, Kifc5b, Lemd2, Hmga1, Gm49774, Taf11, Srpk1, Bnip5, Cdkn1a, ENSMUSG00000117050, Umodl1, Ndufv3, Hsf2bp, Rrp1b, Akap8, Zfp871, ENSMUSG00000091968, Zfp81, Zfp414, Rab11b, ENSMUSG00000090952, Kifc1, Tapbp
